Organism: Canis lupus familiaris
Source: Gene Ontology annotations
Aspect: biological process
Evidence codes: IEA electronic annotation

Genes annotated directly (3):
- LOC119879134 (diphosphoinositol polyphosphate phosphohydrolase 3-beta): involved in, IEA
- NUDT3 (nudix hydrolase 3): involved in, IEA
- NUDT4 (nudix hydrolase 4): involved in, IEA

GO term: diadenosine pentaphosphate catabolic process
The chemical reactions and pathways resulting in the breakdown of diadenosine pentaphosphate.
Identifier: GO:1901907
Synonyms: diadenosine pentaphosphate catabolism; diadenosyl pentaphosphate breakdown; diadenosyl pentaphosphate catabolic process; diadenosyl pentaphosphate catabolism; diadenosyl pentaphosphate degradation
Parent terms: is a diadenosine polyphosphate catabolic process
